Compounds and their targets, DGIdb
Organism: Homo sapiens
Each line gives the genes, then the name.

RXFP4 (agonist; GuideToPharmacology) -> INSL5 ANALOGUE 13
RXFP4 (agonist; GuideToPharmacology) -> MINIMISED INSL5 ANALOGUE 7
RXFP4 (agonist; GuideToPharmacology) -> COMPOUND 7A [PMID: 33730669]
RXFP4 (agonist; GuideToPharmacology) -> HINSL5: A8-21 (T15K)
RXFP4 (agonist; GuideToPharmacology) -> δR3/I5
RXFP4 (agonist; GuideToPharmacology) -> DC591053
RXFP4 (agonist; GuideToPharmacology) -> [125I]INSL5 (HUMAN)
RXFP4 (agonist; GuideToPharmacology) -> ANALOGUE 13: B7-24
RXFP4 (agonist; GuideToPharmacology) -> INSL5 AMIDE (HUMAN)
RXFP4 (agonist; GuideToPharmacology) -> EUROPIUM-LABELLED MOUSE INSL5
RXFP4 (agonist; GuideToPharmacology) -> HINSL5: A8-21 (T9R)
RXFP4 (agonist; GuideToPharmacology); RXFP3 (agonist; GuideToPharmacology) -> EUROPIUM-LABELLED RELAXIN-3-B/INSL5 A CHIMERA
RXFP4 (agonist; GuideToPharmacology); RXFP3 (agonist; GuideToPharmacology) -> [125I]RELAXIN-3 (HUMAN)
RXFP4 (agonist; GuideToPharmacology); RXFP3 (agonist; GuideToPharmacology) -> COMPOUND 4 [PMID: 30824200]
RXFP4 (agonist; GuideToPharmacology); RXFP3 (agonist; GuideToPharmacology) -> RELAXIN-3 (B CHAIN)
RXFP4 (agonist; GuideToPharmacology); RXFP3 (agonist; GuideToPharmacology) -> [125I]RELAXIN-3-B/INSL5 A CHIMERA
RXFP4 (agonist; GuideToPharmacology); RXFP3 (agonist; GuideToPharmacology) -> COMPOUND 10D [PMID: 34855388]
RXFP4 (agonist; GuideToPharmacology); RXFP3 (inhibitor; GuideToPharmacology) -> INSL5
RXFP4 (inhibitor; GuideToPharmacology) -> INSL5-A13NR
RXFP4 (inhibitor; GuideToPharmacology); RXFP3 (inhibitor; GuideToPharmacology) -> MINIMISED RELAXIN-3 ANALOGUE 3
RXRA (DTC) -> DIMETHYLFORMAMIDE
RXRA (DTC) -> 9Z-RETINOIC ACID
RXRA (DTC) -> METRIBUZIN
RXRA (DTC) -> PHYTANIC ACID
RXRA (DTC) -> OCTADECYLAMINE
RXRA (DTC) -> PHENOXYETHANOL
RXRA (DTC) -> CHLORHEXIDINE DIACETATE
RXRA (DTC) -> DEMETON S
RXRA (DTC); AHR (DTC) -> DIFLUBENZURON
RXRA (DTC); AR (DTC) -> FERBAM
RXRA (DTC); NFE2L2 (DTC) -> QUINOXYFEN
RXRA (agonist; GuideToPharmacology) -> AGN194204
RXRA (agonist; GuideToPharmacology) -> FLUOROBEXAROTENE
RXRA (agonist; GuideToPharmacology) -> LG-100268
RXRA (agonist; GuideToPharmacology) -> METHOPRENE ACID
RXRA (agonist; GuideToPharmacology); RXRB (agonist; GuideToPharmacology); RXRG (agonist; GuideToPharmacology) -> COMPOUND 28 [HEITEL ET AL., 2019]
RXRA (inhibitor; GuideToPharmacology) -> K-80003
RXRA (inhibitor; GuideToPharmacology) -> HX 531
RXRA (inhibitor; GuideToPharmacology) -> PA451
RXRA (inhibitor; GuideToPharmacology) -> PA452
